Organism: Mus musculus
Source: Alliance of Genome Resources disease annotations
Evidence codes: IEA electronic annotation

Associated genes (1):
- Cd40 (CD40 antigen): marker via orthology, IEA based on CD40 (Hsa)

Disease: acute myocarditis
Identifier: DOID:3951
Parent terms: is a myocarditis
